Organism: Mus musculus
Source: Gene Ontology annotations
Aspect: molecular function
Evidence codes: ISO sequence orthology

Genes annotated directly (1):
- Klrc2 (killer cell lectin-like receptor subfamily C, member 2): enables, ISO

GO term: activating MHC class Ib receptor activity
Combining with a MHC class Ib protein complex to mediate signaling that activates a lymphocyte.
Identifier: GO:0062081
Parent terms: is a MHC class Ib receptor activity
